# Congenital cytomegalovirus

Organism: Homo sapiens
Source: Enrichr library Rare Diseases AutoRIF ARCHS4 Predictions
Set type: genes associated with a disease
Resource: https://amp.pharm.mssm.edu/geneshot/

Genes (200):
ACSL1, ADA2, ADAM8, ADCY7, ADGRE2, ADGRE5, ADORA2A, AMPD3, AOAH, AP5B1, APOBR, AQP9, ARAP1, ARHGAP27, ARHGAP30, ARHGAP4, ARHGAP45, ARHGEF2, ARRB2, BCL3, C3AR1, C5AR1, CCR1, CCR5, CD14,
CD274, CD4, CD53, CD68, CEBPB, CHST11, CHST15, CLEC4E, CSF1R, CSF2RB, CSK, CTDSP1, CTSS, CTSZ, CXCL16, CYBA, CYBB, CYTH1, CYTH4, DHX58, EFHD2, EHBP1L1, EHD1, ELF4, ELL,
EMILIN2, FCGRT, FGR, FMNL1, FURIN, GAA, GAK, GBP2, GMIP, GNAI2, GPR84, GPSM3, GRAMD1A, GRK2, GRN, HCK, HCLS1, HELZ2, HK3, HLA-A, HLA-B, HLA-E, ICAM1, IFI30, IFNGR2,
IGF2R, IL10RA, IL17RA, IL4R, IL6R, IRF1, IRF5, ISY1-RAB43, ITGAM, ITGAX, LAPTM5, LCP1, LCP2, LGALS9, LILRA6, LILRB1, LILRB2, LILRB3, LILRB4, LITAF, LRP10, LRRC25, LSP1, LYN, MAN2B1,
MAPKAPK2, METRNL, MGAT1, MOB3C, MPEG1, MSC, MX2, MYD88, MYO1F, MYO1G, MYO9B, N4BP1, NADK, NCF1, NCF1B, NCF1C, NCF2, NCF4, NCKAP1L, NFAM1, NFKB1, NFKB2, NFKBIE, NINJ1, NLRC5,
NOD2, NPL, OGFR, OSCAR, PARP10, PARP12, PFKFB3, PIK3AP1, PIK3R5, PILRA, PIM3, PLAUR, PLCB2, PLEKHO1, PLEKHO2, PPM1M, PPP1R18, PRKCD, PSAP, PTAFR, PTPN6, RAB35, RAPGEF1, RASSF5, RELB,
RHOG, RIN3, RNF19B, RPS6KA1, SBNO2, SECTM1, SH3BP1, SIGLEC1, SIGLEC9, SIRPA, SLC15A3, SLC2A6, SLC43A2, SMAP2, SPI1, SQOR, SRC, STAT6, STK40, STX11, STXBP2, SUN2, TAP1, TCIRG1, TGFB1,
THEMIS2, TICAM1, TLN1, TLR2, TLR4, TLR8, TMEM127, TNFAIP2, TNFRSF14, TNFRSF1B, TNIP1, TOM1, TRAF1, TRIM25, TYK2, TYMP, TYROBP, UNC93B1, VASP, VAV1, VSIR, WAS, WIPF1, ZC3H12A, ZNF710
